SH3KBP1 (Homo sapiens): relations recorded in MSigDB transcription factor motif sets

SH3KBP1 has its expression controlled by ATP12A; E2F1; EGR1; EGR2; EGR3; EGR4; ETS2; GATA1; GATA3; MYB; MYCN; SMAD1; SP1; TAL1; TCF3; TCF4; VDR; ZEB1.